Set: nuclear exosome (RNase complex) (GO:0000176)
Species: Caenorhabditis elegans
Database: WormEnrichr library GO Cellular Component AutoRIF Predicted zscore
Set type: genes predicted for the term from their co-expression with genes already linked to it

Genes (200):
ama-1, apc-1, aph-1, apr-1, ari-1.3, aspm-1, atg-16.1, athp-2, atm-1, bath-42, bltp-2, brf-1, C08H9.16, C41D11.3, C47E8.4, C50F2.2, C55B6.1, cam-1, catp-8, cbp-1, ccep-97, ccpp-1, cdc-5L, cdh-4, cec-5,
cfp-1, chd-3, citk-1, citk-2, cls-3, coh-1, cpsf-1, crn-3, csb-1, ctf-18, cua-1, cul-4, cup-14, daf-15, daf-2, dcr-1, ddx-17, depd-5, dnj-5, dpy-28, dsh-2, efk-1, efl-1, eftu-2, egl-27,
emb-5, ergo-1, eri-1, eri-5, evl-14, F10E9.3, F10G7.10, F16B12.6, F20H11.1, F23D12.2, F39C12.1, F40G12.11, F46H5.4, F54B3.1, F57C9.4, fbxa-206, gcn-2, gei-8, gldi-3, gon-4, hcp-6, hecd-1, hira-1, hsr-9, icp-1,
ifet-1, imb-2, ire-1, isw-1, K04C1.2, K09E9.3, kin-18, let-363, let-765, lex-1, lin-12, lin-13, lin-35, lin-49, lmn-1, lpd-3, lrk-1, lrp-2, lst-6, mcd-1, mcm-4, mcm-6, mcm-7, meg-2, melo-1,
mep-1, mes-1, mes-3, mes-4, met-2, mett-10, mig-38, mml-1, mog-5, mtk-1, mtm-3, nasp-2, nfi-1, noca-1, npp-10, npp-2, npp-21, npp-3, nurf-1, patr-1, pcn-1, pdk-1, pik-1, pkn-1, pole-1,
pqe-1, pqn-87, prp-17, prp-18, prp-8, R05D3.12, R09F10.3, R11D1.1, rad-54.L2, rbm-12, rbr-2, rcq-5, rfc-4, rgr-1, rig-4, rme-6, row-1, rpb-2, rsd-6, sax-2, sdc-1, sdc-3, set-16, set-2, set-5,
sftb-1, sin-3, smc-3, smc-4, smk-1, soap-1, sop-2, spr-4, spt-16, spt-5, ssl-1, sumv-1, sur-2, swsn-7, szy-5, T05A12.4, T16G12.6, T24B8.7, T24D1.2, T26A5.6, taf-1, tag-342, tbc-11, tbc-9, ten-1,
tim-1, tlk-1, top-2, tra-2, trpp-9, trr-1, ubc-7, ubq-1, ubr-4, ubr-5, unc-40, usp-46, W05H9.2, xpo-1, Y119C1A.1, Y24F12A.1, Y32H12A.8, Y38A10A.7, Y77E11A.7, Y79H2A.3, Y95D11A.3, ythc-2, ZK154.5, ZK643.5, zyg-1
